# TG(18:0/14:0/18:0)[iso3]

Organism: Homo sapiens
Source: Harmonizome dataset HMDB Metabolites of Enzymes
Set type: metabolite
Association: protein-metabolite associations by manual literature curation
Measurement: association by literature curation

Genes (26):
GPAT3, PNLIPRP1, CES1, DGAT1, PLB1, LIPC, DGAT2, LIPE, PNPLA2, LPL, LIPG, PNLIP, MOGAT3, PLIN4, MOGAT1, MOGAT2, LIPF, PNPLA4, MTTP, PNLIPRP2, P4HB, APOC2, PNPLA3, PNLIPRP3, MGLL,
CEL

Link: http://www.hmdb.ca/metabolites/HMDB10427
